Organism: Danio rerio
Source: Gene Ontology annotations
Aspect: biological process
Evidence codes: IBA biological aspect of ancestor

Genes annotated directly (3):
- mt-nd4 (NADH dehydrogenase 4, mitochondrial): involved in, IBA
- mt-nd5 (NADH dehydrogenase 5, mitochondrial): involved in, IBA
- ndufs7 (NADH:ubiquinone oxidoreductase core subunit S7): involved in, IBA

GO term: electron transport coupled proton transport
The transport of protons against an electrochemical gradient, using energy from electron transport.
Identifier: GO:0015990
Parent terms: is a energy coupled proton transmembrane transport, against electrochemical gradient
